Organism: Homo sapiens
Source: TransmiR v3, literature

Activated microRNAs (1):
- hsa-mir-31: LoVo, Luciferase reporter assay; PMID 31623173

Repressed microRNAs (1):
- hsa-mir-204: Human adipose-derived stem cells, ChIP; PMID 33461605

Transcription factor: FOXC1 (forkhead box C1)
